# adherens junction organization (GO:0034332)

Organism: Mus musculus
Source: miEAA, GO Annotations indirect mature

microRNAs (71):
mmu-let-7b-5p, mmu-miR-122-5p, mmu-miR-124-3p, mmu-miR-124-5p, mmu-miR-129-1-3p, mmu-miR-129-2-3p, mmu-miR-129-5p, mmu-miR-132-3p, mmu-miR-133a-3p, mmu-miR-136-5p, mmu-miR-141-3p, mmu-miR-149-5p, mmu-miR-15a-5p, mmu-miR-17-5p, mmu-miR-181a-5p, mmu-miR-184-3p, mmu-miR-185-5p, mmu-miR-1896, mmu-miR-1897-5p, mmu-miR-1904, mmu-miR-1960, mmu-miR-19b-3p, mmu-miR-1a-3p, mmu-miR-200a-3p, mmu-miR-203-5p,
mmu-miR-212-3p, mmu-miR-24-3p, mmu-miR-27a-3p, mmu-miR-27b-3p, mmu-miR-297a-5p, mmu-miR-297b-5p, mmu-miR-297c-5p, mmu-miR-301b-3p, mmu-miR-302c-3p, mmu-miR-3064-5p, mmu-miR-3065-5p, mmu-miR-3085-3p, mmu-miR-30e-5p, mmu-miR-3102-3p, mmu-miR-324-3p, mmu-miR-329-3p, mmu-miR-330-5p, mmu-miR-340-5p, mmu-miR-3572-3p, mmu-miR-362-3p, mmu-miR-362-5p, mmu-miR-425-5p, mmu-miR-434-3p, mmu-miR-450b-5p, mmu-miR-466d-5p,
mmu-miR-466f-3p, mmu-miR-466i-3p, mmu-miR-466i-5p, mmu-miR-466k, mmu-miR-466l-5p, mmu-miR-466m-3p, mmu-miR-466o-3p, mmu-miR-5101, mmu-miR-541-5p, mmu-miR-544-3p, mmu-miR-574-5p, mmu-miR-669b-5p, mmu-miR-672-5p, mmu-miR-673-5p, mmu-miR-680, mmu-miR-690, mmu-miR-694, mmu-miR-7b-5p, mmu-miR-872-5p, mmu-miR-875-3p, mmu-miR-9-5p
